Transcription factor: E2F7 (E2F transcription factor 7)
Species: Homo sapiens
Database: ChEA3 tissue library, osteoblast
Content: genes co-expressed with the factor in samples of this tissue

Co-expressed genes (300):
P4HA2, ADGRF4, SLC8A3, CLDN14, ASB1, DCBLD2, ANO7, ITGA2, NRIP3, TUBA4A, PLAUR, KCNC4, FNDC4, SERPINE1, ASPH, SCIN, ZSWIM5, ELOVL6, PTPRF, CCND1, EDEM1, CEP170, TMEM132B, PGK1, CDCP1,
TSPAN13, MIMS1, DAW1, MAP2K1, RP11-403F21.4, ALDOA, MGAT5, LRRC10B, TREML4, PLA2G15, SH2B3, ADTRP, KRT15, SLC6A8, STX1A, CPOX, SLC16A3, MYEOV, GPI, HK1, IFNWP19, CHST11, CD44, ANGPTL4, ADGRL4,
EFR3B, FLNC, SYTL3, RPSAP52, EPHB1, GYS1, NMNAT2, DNMBP, ZNF474, PORCN, PGAM1, AQP10, RHCG, CAMK2B, APCDD1L, WNT5B, ENO2, DDX41, C10orf90, MYCT1, SULT4A1, PFKFB4, SLC19A2, HSDL1, NT5E,
PODXL, PGF, RALA, RELT, ITGB6, LRRC8C, PXN, HK2, PKIA, SLC2A1, GPAT3, CTB-60B18.6, CLCA3P, SERPINA9, DNAH5, SLCO4A1, LHB, SLC45A3, AGGF1P1, DNER, ATG9B, SLC17A6, LINC03040, UAP1, RET,
COL22A1, PAQR9, CAMKK1, SLC38A5, ZNF175, LRRC3, CTB-60B18.10, FOLR3, PFKFB3, CA12, CALB2, OR2T32P, SRD5A3, SEMA7A, CDH4, SNX10, C2orf72, STYK1, NTF4, KCNN4, RGMB, TOMM34, ITGB3, KRT33B, AF146191.1,
TRAV29DV5, F3, VWA1, ZPLD1, GABBR2, CNIH3, PTPN22, MMP10, PLOD2, VDAC1, LAMC2, ADPGK, NPTX1, SLC25A3P1, RAB40C, PKP3, NLRC4, RP11-521D12.4, HLA-G, NCS1, ATOSB, EFNA3, SYT7, GDNF, SLC35E4,
DTNA, GBE1, BNIP3, PLAT, VEGFA, SMS, OR1J4, TPD52, RP11-196G11.1, GALNT7, IL33, KRT43P, MYOM3, P4HB, RARRES2P4, TPBGL, PANX2, ERO1A, SHANK1, SYNGR3, CGB8, SIGLEC9, CGB3, MCHR1, SLC20A1,
IFNA1, BMPER, GFRA2, FIBCD1, HILPDA, CREG2, SOD1P2, NUP58, STPG1, RP11-155G14.5, MAN1A2P1, TMED9, HMOX1, GRPEL1, XYLT2, RP11-453E17.3, ISM2, SEC23B, QRFP, RAPGEF4, KISS1R, IFNE, ITGA6, CDK5R2, LDHA,
EEF1A2, BHLHE40, C12orf56, APLN, PFKP, MTCO3P24, TTC4, DRC1, PFKL, SACK1G, SORD, CPEB1, DGKG, FGF11, UBA6, GRIN1, NR1D1, ESYT3, PMEPA1, CASKIN1, TREM1, MAP7D2, DLK1, GPAT2, KCNA7,
PTPRH, SERPINB2, ADGRG1, FAM219A, MUC7, CA9, DPYSL4, FAM162A, PHOSPHO1, RPL17P50, AGGF1P2, EGLN3, KIAA1191, OR2H2, PDK1, CMTM7, NTS, AMPD3, FGF2, NIM1K, FTSJ1, PPP6R1, ALDOC, KRT8P43, ULBP3,
OPN1SW, ISLR2, GRB14, PPP1R14C, KRT18P56, DNAJC5, PTPN12, IL13RA2, RAP1GAP, BPNT2, ZNF215, CTB-60B18.22, LOX, IFNA13, AKR7A2P1, CERS1, MPP2, IGLON5, SUCO, TIMP3, SLAMF9, KIF3C, SLC16A1, CTB-60B18.15, CHD1L,
CCRL2, CTB-60B18.17, OFD1P5Y, SMIM10L2A, EIF4H, INSYN2B, DLX4, PPP2R2C, ZMYND8, SLC6A4, B4GALT7, PCOLCE2, ANPEP, MPP1, TLCD3A, CD300A, ALOXE3, SPRN, VKORC1, RP1-229K20.5, PLEKHA8P1, ZP1, STC1, CD59, QPCTL
